Organism: Homo sapiens
Source: miEAA, miRWalk GO mature

microRNAs (124):
hsa-let-7a-5p, hsa-let-7b-3p, hsa-let-7b-5p, hsa-let-7c-5p, hsa-let-7e-5p, hsa-let-7g-5p, hsa-miR-1-3p, hsa-miR-100-5p, hsa-miR-101-3p, hsa-miR-103a-3p, hsa-mir-106a, hsa-mir-106b, hsa-miR-106b-5p, hsa-miR-107, hsa-miR-10a-5p, hsa-miR-122-5p, hsa-miR-1229-3p, hsa-miR-124-3p, hsa-miR-128-3p, hsa-miR-1307-3p, hsa-miR-130b-3p, hsa-miR-130b-5p, hsa-miR-132-3p, hsa-miR-137-3p, hsa-miR-141-3p,
hsa-miR-142-3p, hsa-miR-143-3p, hsa-miR-144-3p, hsa-miR-145-5p, hsa-miR-146a-5p, hsa-miR-148a-3p, hsa-miR-148b-3p, hsa-miR-149-5p, hsa-miR-151a-5p, hsa-miR-155-5p, hsa-miR-15b-5p, hsa-miR-16-5p, hsa-miR-17-5p, hsa-miR-181a-5p, hsa-miR-181b-5p, hsa-miR-181d-5p, hsa-miR-183-5p, hsa-miR-185-5p, hsa-miR-186-5p, hsa-miR-18a-3p, hsa-miR-18a-5p, hsa-miR-1908-5p, hsa-miR-1914-3p, hsa-miR-1914-5p, hsa-miR-192-5p,
hsa-miR-193b-3p, hsa-miR-194-5p, hsa-miR-195-5p, hsa-miR-19a-3p, hsa-miR-19b-1-5p, hsa-miR-19b-3p, hsa-miR-200c-3p, hsa-miR-205-5p, hsa-miR-20a-5p, hsa-miR-21-5p, hsa-miR-214-3p, hsa-miR-215-5p, hsa-miR-216a-5p, hsa-miR-217-5p, hsa-miR-218-5p, hsa-miR-22-3p, hsa-miR-221-3p, hsa-miR-222-3p, hsa-miR-224-5p, hsa-miR-23a-3p, hsa-miR-23b-3p, hsa-miR-24-3p, hsa-miR-25-3p, hsa-miR-26a-5p, hsa-miR-26b-5p,
hsa-miR-27a-3p, hsa-miR-27b-3p, hsa-miR-296-3p, hsa-miR-29a-3p, hsa-miR-29b-3p, hsa-miR-29c-3p, hsa-miR-30a-5p, hsa-miR-30b-5p, hsa-miR-30c-2-3p, hsa-miR-30c-5p, hsa-miR-32-5p, hsa-miR-320a-3p, hsa-miR-324-3p, hsa-miR-328-3p, hsa-miR-330-3p, hsa-miR-331-3p, hsa-miR-335-5p, hsa-miR-33a-5p, hsa-miR-342-3p, hsa-miR-346, hsa-miR-34a-5p, hsa-miR-375-3p, hsa-miR-377-3p, hsa-miR-3934-5p, hsa-miR-423-3p,
hsa-miR-423-5p, hsa-miR-484, hsa-miR-494-3p, hsa-miR-505-3p, hsa-miR-519a-3p, hsa-miR-519c-3p, hsa-miR-519d-3p, hsa-miR-608, hsa-miR-615-3p, hsa-miR-652-3p, hsa-miR-7-5p, hsa-miR-708-5p, hsa-miR-744-3p, hsa-miR-744-5p, hsa-miR-769-5p, hsa-miR-877-3p, hsa-miR-877-5p, hsa-miR-9-5p, hsa-miR-92a-3p, hsa-miR-93-3p, hsa-miR-93-5p, hsa-miR-98-5p, hsa-miR-99a-5p, hsa-miR-99b-3p

microRNA set: GO0043005 neuron projection
